Organism: Homo sapiens
Source: Harmonizome dataset DepMap CRISPR Gene Dependency
Set type: cell line
Association: gene-cell line associations by sensitivity of cell line to gene knockdown
Measurement: relative cell proliferation

Genes (453):
UBE2D2, SETD3, FAM199X, NECAP1, RPS27L, IFNAR2, HMGN5, DESI2, POLR3G, B3GLCT, ZNF711, ATP1B4, CFH, ZNF75A, RDX, HESX1, BEX3, ZNFX1, USP45, OR1A2, OR5B3, PPP2R5C, RAI14, OR6C65, LPA,
TAFA2, TAS2R10, LGALS7, RAB9B, THUMPD2, PAX6, CALN1, RPA4, TMEM184C, C21orf140, ZNF782, C20orf96, PRRG1, TMEM178A, MAGEB3, SPINK14, RGS13, INSYN2A, METTL21C, OR2AP1, SCAMP2, GPT2, NANP, ADGRF4, SORD,
OR10G9, GPATCH11, GJA1, SERPINB5, ERV3-1, OR4D1, HNRNPH2, SLC46A2, IGLL5, ZBTB8A, RD3L, CCR4, ANKRA2, SERPINB1, TMPRSS6, TAF7L, MID2, CPXCR1, LHFPL1, GDNF, ZNF25, PIR, CCDC90B, OR51I2, IL18,
RFESD, PCDHGA7, LIG4, BMP2, MCAM, GNPDA2, STK4, PRKAA2, FBXL4, RAB22A, ERCC6L2, ELN, NUDT10, ERO1A, SH3BGRL, BCL2A1, PANK2, DNAAF4, TRIM60, PAIP2, FAIM, TENT5D, PUM3, TM9SF2, KATNBL1,
NME5, ZNF283, ANTXR2, ZNF484, GRP, ANP32D, CTSV, CPLANE1, NOMO2, IL5, SLC46A3, FAM171B, SH3BGR, SPEN, C2orf76, NTS, CALR3, TTC3, ZPBP2, STMN3, ZNF205, DGUOK, IL36B, CRX, HEMGN,
FTHL17, ZNF266, OLAH, ENTR1, OR5J2, OR2L3, MIPOL1, CTXN3, IFNA17, FHL5, CNOT6, OR2L5, KCTD18, IL27, TCL1A, LCA5L, SERTAD3, CTSO, SPRY3, SRPX2, ZNF839, PDE6D, COL25A1, RPS6KA3, SLC25A35,
TNS3, CCDC198, NAP1L3, SCIMP, MMD2, C16orf89, ZNF596, SPINK9, GABRA4, PRR19, MAP2K1, CCNI, TMEM212, KLHL32, ZBED11, SYT14, ELMOD1, CIMIP2A, ADAM9, HOMER1, ARMCX1, IRS4, DTWD1, CRIPT, SLC17A1,
CFAP36, CASD1, DEFB115, FSCB, RBP7, SOX3, TMEM200A, ZNF343, NAGPA, C16orf46, ZDHHC15, FBLN2, ULK3, TGFBR1, MDM4, ZFAND3, C6orf163, CLCN4, SH3YL1, DAZL, SAMD9L, TNFAIP2, AKAP13, SGCE, GPR22,
ZNF441, TUBB4A, IMPG1, LUZP2, IFT56, TF, XAGE3, ERP44, IL31, EFNB3, HCFC1R1, WHAMM, HOXA6, RBIS, AKTIP, CAMSAP1, TAX1BP3, SPDYA, TREX1, TTC23L, GABRG1, MME, CHGA, TICAM1, PLCE1,
RIMOC1, PEA15, LAT2, NR0B1, MKKS, KIFAP3, MSI2, RAPGEF6, PRADC1, SLC39A14, TAS2R46, ZNF428, MOK, ANKZF1, MAN2C1, BSDC1, GGA1, ZNF483, MBIP, HOXC6, GOLGA7B, MTHFS, C6orf62, ZBTB33, TASL,
ACKR4, RNF216, ZNF549, KRT81, SLC25A31, UCMA, ST8SIA6, TMEM50B, ZNF426, CAAP1, IL36R, CDCA4, TAF1L, SLC49A4, WDR5B, RO60, H4C7, RBM46, ADRA2C, KRTAP9-1, ATXN7L3B, HTR2C, PRKAR1A, OR52D1, NAT1,
GALNTL5, TTC19, TBC1D8B, GGT6, HAPLN1, FAM228A, TM4SF20, GNL1, IL5RA, MAPDA, PTGES3, HEATR5B, WDR89, KIAA1210, SLC6A6, ZNF554, WASF2, URGCP, OVOL1, GLYAT, CDC20B, SERINC3, CTBP2, SERINC4, TESPA1,
TCEAL1, DENND10, TARS3, DDX43, ZKSCAN5, PAIP1, PSME3IP1, MTF2, EYS, TNFSF9, CAPNS1, LYRM2, TM4SF1, TIGD4, SGMS2, FAM170A, CELF5, CREB1, PARN, BICDL1, CCDC167, UGT3A2, RBAK, RNF24, NMI,
NKX1-2, SLC2A10, ZNF33A, LACTB, CD55, PLN, IFI27L2, RAPGEF2, MIX23, CNKSR2, DYNC2LI1, UBQLNL, CDYL2, RELCH, OR1L1, BBOF1, DCPH1, VAMP2, AKAP3, OR2H1, ARTN, PPT2, LRRIQ3, C3orf38, SIGLEC10,
H6PD, ZNF799, QTRT2, SEC62, LPP, RPL39L, NDEL1, IFI44, SLC25A2, MAPK1, NCSTN, MANEA, PARP16, ZNF248, RTL9, CRYGD, GOLGA6D, ZFYVE27, PLS1, PRDX4, LEP, DNAJC5G, YTHDC2, MAJIN, DACH2,
GPLD1, ODF4, SEC22A, ZNF790, CSPG4, TSPAN33, CD200R1, MARK3, COCH, RABL2A, ZCCHC12, SOCS5, LYSMD2, TMEM70, ABHD16B, KRTAP5-5, ANGPTL5, SELENOV, EEF1AKMT1, SELENOS, RPS6KB1, APH1A, IGF2BP2, ARHGAP5, PHTF2,
BTBD7, CTNNA3, MYO9A, STX2, LGALS12, ZNF696, H3C7, TSLIG2, MTDH, THUMPD3, CMTM5, ZNF564, ZNF425, DENND1C, PIWIL3, DLG4, ZBTB42, ALOX15B, ADAM21, LSP1, PCDHGB1, CYP3A4, FABP7, GUCA2A, HPGDS,
ADGRA3, ZNF486, OR2T6, CYP11A1, AIMP1, LPXN, BRAF, MCIDAS, IFNE, CCDC63, ACD, MKRN1, PLAUR, CAPN9, CNOT6L, SH2D1B, ZNF469, LOXL1, SLC9A9, GRIA2, MRTFA, TGFBR3L, FN3KRP, CXCL6, ZNG1A,
MTHFD1L, OFD1, XKRX

Gene list: NMCG1
Glioblastoma cell line (Cancer Dependency Map)
Link: https://depmap.org/portal/cell_line/ACH-000200
